Intestinal-Type Sinonasal Adenocarcinoma
Homo sapiens, DisGeNET, all sources

UMLS: C3898709
Class: Neoplastic Process

Score below 0.1, mostly text-mined (6):
- TP53 (tumor protein p53)
- BRAF (B-Raf proto-oncogene, serine/threonine kinase)
- KRAS (KRas proto-oncogene, GTPase)
- BCL2 (BCL2 apoptosis regulator)
- EGFR (epidermal growth factor receptor)
- TIMP3 (TIMP metallopeptidase inhibitor 3)
